regulation of Ras protein signal transduction (GO:0046578)
Caenorhabditis elegans, WormEnrichr library Coexpression Predicted GO Biological Process 2018

Set type: genes predicted for the term from their co-expression with genes already linked to it

Genes (169):
abl-1, jmjd-2, nhr-25, gex-2, mab-20, vab-3, apa-2, sup-37, olrn-1, vab-1, cst-1, ptrn-1, chd-3, sec-16A.2, dpy-27, lin-25, F33H2.3, afd-1, B0198.3, pha-4, unc-33, pag-3, pqn-80, wnk-1, unc-51,
sid-3, let-413, syg-1, cst-2, mep-1, tln-1, magi-1, mig-10, nsy-1, ajm-1, myrf-2, hid-1, cdh-4, tsp-21, dcp-66, gpb-1, syg-2, sma-9, dys-1, peli-1, epg-7, cht-1, dpy-23, sdc-3, syd-2,
mec-8, tol-1, eya-1, mig-15, daf-1, sli-1, lrch-1, cfi-1, toca-1, unc-53, cfz-2, daf-19, lin-59, fmi-1, ced-11, unc-84, src-1, cdc-25.2, unc-40, syd-1, K11G12.6, sop-2, plx-1, lgl-1, pat-3,
unc-2, hda-4, crb-1, lam-2, sam-10, F47G4.4, epi-1, arr-1, atg-2, C24A8.6, gap-2, nrde-3, cls-3, lam-1, dgn-1, ebax-1, lrp-2, sma-1, col-99, let-19, unc-73, swsn-1, dpy-22, unc-70, ceh-20,
ttx-1, grdn-1, zoo-1, elks-1, let-418, sor-1, let-526, set-16, unc-44, rpm-1, zag-1, clec-78, hmr-1, zfh-2, aat-3, lin-14, spc-1, ddr-1, cdh-3, git-1, pbrm-1, dep-1, unc-34, coh-1, zfp-1,
jmjd-3.1, pkn-1, jac-1, plx-2, cbp-1, alg-1, cwn-1, efn-4, hbl-1, hst-3.2, stau-1, ten-1, egl-27, dlg-1, lrk-1, ldb-1, gck-4, cnt-2, madd-2, sdn-1, cam-1, slo-1, gei-4, snx-27, nono-1,
bug-1, alg-2, ptp-3, hlb-1, tam-1, sea-2, R09E10.5, lin-17, pop-1, unc-5, spat-3, lin-66, set-26, vav-1, sdc-1, daf-3, sax-3, sup-26, shn-1
